microRNA set: cellular detoxification (GO:1990748)
Species: Mus musculus
Database: miEAA, GO Annotations indirect mature

microRNAs (1):
mmu-miR-206-3p
